# PMC6135805-41467 2018 5853 MOESM4 ESM.xlsx-4 426 Potential PPI-The 4 426 Potential Protein-Protein Interactions From The 91 Proteins Identified In The MSC Secretome MSC

Organism: Homo sapiens
Source: Enrichr library Rummagene transcription factors
Set type: gene sets mined from supplementary tables of open-access papers
Resource: https://rummagene.com/

Genes (44):
- A2M (alpha-2-macroglobulin)
- A4GNT (alpha-1,4-N-acetylglucosaminyltransferase)
- AAK1 (AP2 associated kinase 1)
- AANAT (aralkylamine N-acetyltransferase)
- AARS1 (alanyl-tRNA synthetase 1)
- AASDHPPT (aminoadipate-semialdehyde dehydrogenase-phosphopantetheinyl transferase)
- ABAT (4-aminobutyrate aminotransferase)
- ABCA1 (ATP binding cassette subfamily A member 1)
- ABCA13 (ATP binding cassette subfamily A member 13)
- ABCA6 (ATP binding cassette subfamily A member 6)
- ABCC2 (ATP binding cassette subfamily C member 2)
- ABCC3 (ATP binding cassette subfamily C member 3)
- ABCC9 (ATP binding cassette subfamily C member 9)
- ABCD3 (ATP binding cassette subfamily D member 3)
- ABCE1 (ATP binding cassette subfamily E member 1)
- ABCF1 (ATP binding cassette subfamily F member 1)
- ABCF3 (ATP binding cassette subfamily F member 3)
- ABHD15 (abhydrolase domain containing 15)
- ABHD16A (abhydrolase domain containing 16A, phospholipase)
- ABI1 (abl interactor 1)
- ABI2 (abl interactor 2)
- ABL1 (ABL proto-oncogene 1, non-receptor tyrosine kinase)
- ABL2 (ABL proto-oncogene 2, non-receptor tyrosine kinase)
- ABLIM1 (actin binding LIM protein 1)
- ABRA (actin binding Rho activating protein)
- ACAA2 (acetyl-CoA acyltransferase 2)
- ACACA (acetyl-CoA carboxylase alpha)
- ACADM (acyl-CoA dehydrogenase medium chain)
- ACAN (aggrecan)
- ACD (ACD shelterin complex subunit and telomerase recruitment factor)
- ACE (angiotensin I converting enzyme)
- ACHE (acetylcholinesterase (Yt blood group))
- ACIN1 (apoptotic chromatin condensation inducer 1)
- ACLY (ATP citrate lyase)
- ACO1 (aconitase 1)
- ACOT13 (acyl-CoA thioesterase 13)
- ACOT7 (acyl-CoA thioesterase 7)
- ACP1 (acid phosphatase 1)
- ACP3 (acid phosphatase 3)
- ACP5 (acid phosphatase 5, tartrate resistant)
- ACSF2 (acyl-CoA synthetase family member 2)
- ACSF3 (acyl-CoA synthetase family member 3)
- ACSL4 (acyl-CoA synthetase long chain family member 4)
- ACSS1 (acyl-CoA synthetase short chain family member 1)

Study: PMC6135805
